Organism: Homo sapiens
Source: Harmonizome dataset GO Cellular Component Annotations 2025
Set type: cellular component
Association: gene-cellular component associations from curated gene annotations
Measurement: association by literature curation

Genes (8):
- B2M (beta-2-microglobulin)
- BMPR1A (bone morphogenetic protein receptor type 1A)
- BMPR1B (bone morphogenetic protein receptor type 1B)
- HFE (homeostatic iron regulator)
- HJV (hemojuvelin BMP co-receptor)
- TF (transferrin)
- TFR2 (transferrin receptor 2)
- TFRC (transferrin receptor)

Gene set: HFE-transferrin receptor complex
Link: http://amigo.geneontology.org/amigo/term/GO:1990712
